Idiopathic juvenile osteoporosis ORPHA:85193
Homo sapiens, Enrichr library Orphanet Augmented 2021

Set type: genes associated with a disease
Resource: http://www.orphadata.org/

Genes (103):
AJUBA, ALOXE3, ARHGAP39, B3GNT3, BAG3, BFSP1, BOK, CCNO, CELSR1, CFAP144, CGB7, CLCF1, CLIC3, CNFN, CRABP2, CRYBG2, CST6, CYP24A1, CYSRT1, DDR1, DKK1, DLX3, DMKN, EPHA2, EPHB4,
EPS8L1, ERBB2, ETNK2, FAM131C, FGFBP1, FIBCD1, FOXC1, GBX2, GIPC1, GJB3, GJB5, GPC1, GPR39, GPR87, HES4, HOXC13, HS3ST6, IER5L, ITGA3, KCTD11, KRT16, KRT17, KRT18, KRT19, KRT32,
KRT7, KRT80, KRT81, KRT86, LAMA5, LOXL1, LRRC73, LYPD3, MAPK15, MFAP2, MSLN, MSX2, NTF4, NXPH4, OTX1, P3H4, PADI3, PERP, PHLDA2, PIAS3, PIERCE1, PKP3, PLEKHN1, PRRX2, PRSS22,
PTHLH, RAET1G, RAET1L, RARG, RIPK4, S100A2, SACK1B, SDC1, SFN, SH2D5, SLC2A1, SLC4A11, SP6, SPEF1, TENT5B, TFAP2A, TFAP2C, TMEM121, TMEM190, TNFRSF12A, TPBG, ULBP3, UPK2, WNT1, WNT10B,
WNT3A, WNT7B, WNT9A
